# hsa-miR-6886-5p

Organism: Homo sapiens
Source: DIANA-TarBase v9

Targets supported by PAR-CLIP (24):
- LRRC14 (leucine rich repeat containing 14)
- JAK1 (Janus kinase 1)
- VPS29 (VPS29 retromer complex component)
- HDGF (heparin binding growth factor)
- TKT (transketolase)
- RAB5C (RAB5C, member RAS oncogene family)
- ZNF282 (zinc finger protein 282)
- MICU1 (mitochondrial calcium uptake 1)
- MAP7D2 (MAP7 domain containing 2)
- UBL5 (ubiquitin like 5)
- CD48 (CD48 molecule)
- FBXO34 (F-box protein 34)
- DYRK1A (dual specificity tyrosine phosphorylation regulated kinase 1A)
- NCOA2 (nuclear receptor coactivator 2)
- MTPN (myotrophin)
- EIF4A1 (eukaryotic translation initiation factor 4A1)
- STYX (serine/threonine/tyrosine interacting protein)
- NCAPD2 (non-SMC condensin I complex subunit D2)
- KIAA0040 (KIAA0040)
- GNB2 (G protein subunit beta 2)
- SCAPER (S-phase cyclin A associated protein in the ER)
- MAPK3 (mitogen-activated protein kinase 3)
- TRAPPC14 (trafficking protein particle complex subunit 14)
- CDK7 (cyclin dependent kinase 7)
